Organism: Homo sapiens
Source: singleCellBase
Tissue: Neuruloids

Markers, PMID 31501559 (1):
ETS1

Cell type: Cranial, Neuruloids
Papers: Self-organizing neuruloids model developmental aspects of Huntington disease in the ectodermal compartment
